Organism: Homo sapiens
Source: PathWhiz, Enrichment Map gene sets

Genes (5):
- SOD2 (superoxide dismutase 2)
- SOD1 (superoxide dismutase 1)
- SOD3 (superoxide dismutase 3)
- TYRP1 (tyrosinase related protein 1)
- CAT (catalase)

Pathway: Degradation of Superoxides
Identifier: PW000020
